SLC25A18 (Homo sapiens): relations recorded in curated interaction databases

SLC25A18 interacts with ANGEL1 (BioGRID) [PMID 33961781]; ANKRD40 (BioGRID) [PMID 33961781]; ANLN (BioGRID) [PMID 31586073]; CEP164 (BioGRID) [PMID 33961781]; CIT (BioGRID) [PMID 31586073]; CYLD (BioGRID) [PMID 31067453]; CYSRT1 (IntAct/BioGRID) [PMID 32296183]; DDRGK1 (BioGRID) [PMID 32807901]; DICER1 (BioGRID) [PMID 33961781]; DMXL1 (BioGRID) [PMID 33961781]; FGR (IntAct/BioGRID) [PMID 31980649]; FLT4 (IntAct/BioGRID) [PMID 35384245]; GAPDHS (BioGRID) [PMID 33961781]; GOPC (IntAct/BioGRID) [PMID 25416956]; HNF4A (BIND) [PMID 14988562]; HSPA8 (BioGRID) [PMID 33961781]; HSPD1 (BioGRID) [PMID 33961781]; KRTAP13-2 (IntAct/BioGRID) [PMID 32296183]; KRTAP19-6 (IntAct/BioGRID) [PMID 32296183]; KRTAP9-3 (IntAct/BioGRID) [PMID 32296183]; LCK (IntAct/BioGRID) [PMID 31980649]; MAP2K5 (IntAct/BioGRID) [PMID 31980649]; MRPL58 (IntAct/BioGRID) [PMID 20186120]; PHB1 (BioGRID) [PMID 27025967]; PJA1 (BioGRID) [PMID 33961781].
SLC25A18 interacts with RBM14 (BioGRID) [PMID 33961781]; SLC16A11 (IntAct) [PMID 28666119]; SLC25A22 (IntAct/BioGRID) [PMID 26186194, 28514442, 33961781]; TMX3 (BioGRID) [PMID 33961781]; TRIM32 (BioGRID) [PMID 33961781]; TRIM67 (BioGRID) [PMID 36215168]; TUBA4A (BioGRID) [PMID 33961781]; VPS18 (BioGRID) [PMID 33961781]; ZNHIT2 (BioGRID) [PMID 33961781].